Organism: Homo sapiens
Source: Enrichr library Rummagene transcription factors
Set type: gene sets mined from supplementary tables of open-access papers
Resource: https://rummagene.com/

Genes (321):
SKP2, LCA5, MRPS16, TARS1, PEX3, EVL, COPA, NECAP1, SMIM26, TYW1B, IK, TEFM, TTF2, INTS9, PIERCE2, KLF7, IFT80, SLA, SAR1B, UTP3, BLOC1S6, CCDC77, NCBP2, TSLIG3A, FNTB,
PHACTR4, DCLRE1B, LYRM2, WASHC2C, TFB2M, NFKBIZ, ADAMTS6, TAF11, TRAF3IP2, DHFR, SRP14, CIRSR, E2F8, DCP1A, KLRK1, GIN1, SEC11A, CBX5, MRPL18, MFAP3, CDC40, MRPS27, DIPK2A, RPS27A, TIMMDC1,
SRP54, HSD17B11, ZC3H12D, UBL7, KIF9, ATP5IF1, LIMD1, RIOK2, SDHAF2, TFAM, FUBP1, SLC3A2, AP4B1, DNAJC24, DNAJC27, NCBP2L, HIBCH, ABCE1, TMEM60, DAB2, CHURC1-FNTB, RIMOC1, DDIT4, GANC, SKIC3,
RAD51AP1, TBCC, ABLIM1, NUP88, XPNPEP3, PTCD2, ANAPC10, INKA2, PLEK, DUSP10, DDX41, RUBCN, GRAPL, UQCRH, PILRB, KLRC4-KLRK1, AIMP1, WASHC2A, ACOT13, RCHY1, PPIP5K2, ZNF277, ABITRAM, ARFIP1, KLHL28,
NLRP3, POLR1F, GPN3, POLR3C, METTL3, NUP214, SKIDA1, TUBD1, RRM1, RPL4, EFCAB7, ZC3H15, SERF2, RPL7L1, ZBED5, SF3B1, MGME1, MAGOHB, AURKA, PIGK, THOC1, WDR20, RTN4, ZMPSTE24, GINS1,
GRAP, SUPT16H, SP100, PCDH18, KBTBD3, ARHGAP25, UQCRHL, ZKSCAN8, ZRSR2P1, SLC31A1, CCDC83, DERL1, POLK, NDUFC1, ATG4C, PSMA1, TRNAU1AP, ABT1, THAP2, EIF2S1, HAUS1, RPL37, DDX5, GNAI3, RPAIN,
POLR2B, MTHFD1, BRIX1, ACAD11, TAMM41, SDCCAG8, FKBP15, GPBP1L1, NEMF, ERCC8, HEBP1, NSL1, IFT74, WDR12, HNRNPA1L3, TMEM116, KNTC1, BTD, TYW1, CRB1, ATM, USP16, ATP5MC2, IARS1, CRIPT,
DCTN5, MRPL50, ORC4, MINDY1, SPRTN, GPBP1, GABPB2, FKBP3, VPS4B, CISD1, SRSF3, MAD2L1, WBP11, TMA7, MBD4, CLEC2D, WDR53, BCL6, KIF18A, DHFR2, TBC1D15, CLASP2, INVS, SEC61B, RNF111,
MTIF2, RFC4, CSTF1, NME1, MLH1, MTBP, SRGN, FANCM, RBM7, CCNE2, SNW1, TMEM87A, AASDH, PSMA6, EPC1, SNRPF, ELL3, DAD1, ITGB3BP, HNRNPA1L2, MTF2, MRPS18C, PSPH, TSTD2, TMA7B,
LCP1, VIRMA, CTH, KIAA0586, SGO1, NDUFS5, PSMA5, ATXN7L1, PUM1, GGPS1, NDUFS1, FES, SLC30A6, SEC23IP, RAB30, THRAP3, TANK, HSPA8, TRIAP1, GPATCH11, FBXO8, H2AZ1, YME1L1, LRRC40, OSGEP,
RACK1, PEX2, OTUD6B, NUDT9, PRPF3, HNRNPA1, ZNF566, DPH5, INTS12, ZWILCH, RSRC2, PREPL, SREK1IP1, PIGN, ODR4, WDR75, ORC3, HACL1, GAR1, HARS1, RTTN, SCIMP, DARS2, HARS2, MRPL17,
TRIP4, NVL, IMMP1L, ESF1, STRAP, GON7, APEX1, AFF3, NDUFAF5, MAPKBP1, CASP8, CCNK, PALM2AKAP2, MFSD8, UNC79, PIGL, USPL1, ZRSR2, TOMM5, LSM7, PKM, XRCC6, CTDSPL2, FAM227B, CHMP5,
TOGARAM1, NSUN3, ZNF189, ATP6V1A, RASGRP3, RPL9, PRUNE1, PIGB, PCYT1A, TATDN3, DYNC2H1, HELQ, DNAAF10, RAD9B, AKR1A1, MAPRE2, HSPA1B, LNP1, ARL6IP5, NACA, POLR3G

Gene list: PMC5263239-mmc2.xls-SEM siMLL-AF4-MLL-AF4 Gene Targets With Increase In MLL-AF4 ChIP-seq Signal 371 Unique KMT2A
Study: PMC5263239
